Perrault syndrome 7
Homo sapiens, Rat Genome Database disease ontology annotations

A Perrault syndrome that is characterized by sensorineural hearing loss and ovarian insufficiency in females and that has material basis in compound heterozygous or homozygous mutation in the DAP3 gene on chromosome 1q22.

Identifier: DOID:0061073
Synonyms: PRLTS7
Parent terms: is a Perrault syndrome
Evidence codes: IAGP association of genotype and phenotype

Genes annotated directly (1):
- DAP3 (death associated protein 3): IAGP from ClinVar; IAGP from OMIM; IAGP from ClinVar PMID:25741868
